GO term: ventral spinal cord interneuron differentiation
Species: Rattus norvegicus
Database: Gene Ontology annotations
Description: The process in which neuroepithelial cells in the neural tube acquire specialized structural and/or functional features of ventral spinal cord interneurons. Ventral spinal cord interneurons are cells located in the ventral portion of the spinal cord that transmit signals between sensory and motor neurons and are required for reflexive responses. Differentiation includes the processes involved in commitment of a cell to a specific fate.
Identifier: GO:0021514
Parent terms: is a cell differentiation in spinal cord; is a central nervous system neuron differentiation; part of ventral spinal cord development
Child terms with annotated genes: ventral spinal cord interneuron fate commitment (9)
Aspect: biological process
Evidence codes: IEA electronic annotation; ISO sequence orthology

Genes annotated directly (3):
- Foxn4 (forkhead box N4): involved in, IEA; ISO
- Lmo4 (LIM domain only 4): acts upstream of or within, ISO
- Gata2 (GATA binding protein 2): acts upstream of or within, ISO

Further genes annotated to more specific terms (8):
Shh, Ascl1, Lhx3, Sox1, Nkx2-2, Dmrt3, Dll4, Dbx1
